# Diamond-Blackfan anemia 12

Organism: Xenopus tropicalis
Source: Alliance of Genome Resources disease annotations
Evidence codes: IEA electronic annotation

A Diamond-Blackfan anemia that has material basis in heterozygous mutation in the RPL15 gene on chromosome 3p24.2.

Associated genes (1):
- rpl15 (ribosomal protein L15): implicated via orthology, IEA based on RPL15 (Hsa)

Identifier: DOID:0111882
Synonyms: DBA12; RPL15-RELATED CONDITION; RPL15-related Diamond-Blackfan anemia
Parent terms: is a autosomal dominant disease; is a Diamond-Blackfan anemia
